# Exocytosis: Vesicle Trafficking

Organism: Homo sapiens
Source: Enrichr library Elsevier Pathway Collection
Set type: genes taking part in a curated pathway
Resource: http://www.transgene.ru/disease-pathways/

Genes (18):
- RAB10 (RAB10, member RAS oncogene family)
- RAB8A (RAB8A, member RAS oncogene family)
- RAB11A (RAB11A, member RAS oncogene family)
- KIFAP3 (kinesin associated protein 3)
- MYO5A (myosin VA)
- RAB5A (RAB5A, member RAS oncogene family)
- RAB13 (RAB13, member RAS oncogene family)
- VAMP2 (vesicle associated membrane protein 2)
- RAB3IP (RAB3A interacting protein)
- VAMP3 (vesicle associated membrane protein 3)
- RAB3A (RAB3A, member RAS oncogene family)
- KIF5B (kinesin family member 5B)
- KIF3A (kinesin family member 3A)
- MYRIP (myosin VIIA and Rab interacting protein)
- KIF3B (kinesin family member 3B)
- SNAP23 (synaptosome associated protein 23)
- RAB27A (RAB27A, member RAS oncogene family)
- RAB4A (RAB4A, member RAS oncogene family)
